Organism: Homo sapiens
Source: Enrichr library GWAS Catalog 2025
Set type: genes mapped to variants associated with a trait
Resource: https://www.ebi.ac.uk/gwas

Genes (20):
- ADAMTS12 (ADAM metallopeptidase with thrombospondin type 1 motif 12)
- AMPD2 (adenosine monophosphate deaminase 2)
- CAMKMT (calmodulin-lysine N-methyltransferase)
- CDH13 (cadherin 13)
- CHST3 (carbohydrate sulfotransferase 3)
- CTH (cystathionine gamma-lyase)
- DGKB (diacylglycerol kinase beta)
- FGGY (FGGY carbohydrate kinase domain containing)
- FOXQ1 (forkhead box Q1)
- GAP43 (growth associated protein 43)
- GSTM4 (glutathione S-transferase mu 4)
- HLCS (holocarboxylase synthetase)
- KCNK13 (potassium two pore domain channel subfamily K member 13)
- MPHOSPH6 (M-phase phosphoprotein 6)
- PSAP (prosaposin)
- PSMC1 (proteasome 26S subunit, ATPase 1)
- QKI (QKI, KH domain containing RNA binding)
- TARS1 (threonyl-tRNA synthetase 1)
- UBE2E2 (ubiquitin conjugating enzyme E2 E2)
- ZBTB20 (zinc finger and BTB domain containing 20)

Set: SEASONALITY AND DEPRESSION
